# negative regulation of bicellular tight junction assembly

Organism: Bos taurus
Source: Gene Ontology annotations
Aspect: biological process
Evidence codes: IEA electronic annotation

Any process that stops, prevents or reduces the frequency, rate or extent of tight junction assembly.

Genes annotated directly (1):
- ROCK2 (Rho associated coiled-coil containing protein kinase 2): involved in, IEA

Identifier: GO:1903347
Synonyms: down regulation of tight junction assembly; down regulation of tight junction formation; down-regulation of tight junction assembly; down-regulation of tight junction formation; downregulation of tight junction assembly; downregulation of tight junction formation
Parent terms: is a negative regulation of cell junction assembly; is a regulation of bicellular tight junction assembly
Regulates: negatively regulates bicellular tight junction assembly
